Compounds and their targets, DGIdb
Organism: Homo sapiens
Each line gives the genes, then the name.

DNMT1 (TTD) -> PMID27376512-Compound-Table1Example5
DNMT1 (TTD) -> ANTROQUINONOL
DNMT1 (TTD) -> S-110
DNMT1 (TTD) -> PMID27376512-Compound-asCEBP-1HPE
DNMT1 (TTD) -> PMID27376512-Compound-asCEBP-2
DNMT1 (TTD) -> PMID27376512-Compound-CROs
DNMT1 (TTD) -> PMID27376512-Compound-miR-155-5p
DNMT1 (TTD) -> PMID27376512-Compound-MTC-434
DNMT1 (TTD) -> PMID27376512-Compound-Table1Example8
DNMT1 (TTD) -> RODUCITABINE
DNMT1 (TTD) -> GUADECITABINE
DNMT1 (TTD) -> PALIFOSFAMIDE
DNMT1 (TTD) -> PMID27376512-Compound-Table1Example11
DNMT1 (TTD) -> PMID27376512-Compound-Table1Example30
DNMT1 (TTD) -> PMID27376512-Compound-Table1Example4
DNMT1 (TTD) -> DECITABINE AND CEDAZURIDINE
DNMT1 (TTD) -> PMID27376512-Compound-MTC-433
DNMT1 (TTD); DNMT3A (TTD); DNMT3B (TTD) -> PMID27376512-Compound-MTC-423
DNMT1 (TTD); DNMT3A (TTD); DNMT3B (TTD) -> PMID27376512-Compound-MTC-422
DNMT1 (TTD); DNMT3A (TTD); DNMT3B (TTD) -> PMID27376512-Compound-MTC-424
DNMT1 (TTD); DNMT3A (TTD); DNMT3B (TTD) -> PMID27376512-Compound-MTC-427
DNMT1 (TTD); HDAC9 (TTD) -> PMID27376512-Compound-PG-11048
DNMT1 (TTD); HDAC9 (TTD) -> PMID27376512-Compound-PG-11047
DNMT1 (TTD); PARP1 (TTD) -> ORAL AZACITIDINE
DNMT1 (TdgClinicalTrial) -> DNMT1 MIXED-BACKBONE ANTISENSE OLIGONUCLEOTIDE MG 98
DNMT1 (inhibitor; GuideToPharmacology) -> GSK3685032
DNMT1 (inhibitor; GuideToPharmacology) -> SGI-1027
DNMT3A (TTD) -> PMID27376512-Compound-Figure3CM
DNMT3A (TTD) -> PMID27376512-Compound-Figure3CN
DNMT3A (TTD) -> PMID27376512-Compound-Figure3CG
DNMT3A (TTD); DNMT3L (TTD) -> PMID27376512-Compound-Figure2aExample1
DNPEP (inhibitor; GuideToPharmacology) -> COMPOUND 9 [PMID: 1738140]
DOT1L (inhibitor; GuideToPharmacology) -> COMPOUND 13 [CHEN ET AL., 2016]
DOT1L (inhibitor; GuideToPharmacology); DNMT1 (inhibitor; GuideToPharmacology) -> BROMO-DEAZA-SAH
DOT1L (inhibitor; GuideToPharmacology); KMT2A (CGI, JAX-CKB); DNMT3A (JAX-CKB) -> PINOMETOSTAT
DOT1L (inhibitor; GuideToPharmacology); KMT2A (JAX-CKB) -> SGC0946
DPEP1 (inhibitor; ChEMBL) -> CILASTATIN SODIUM
DPEP1 (inhibitor; ChEMBL, TEND, TTD, TdgClinicalTrial) -> CILASTATIN
DPP4 (DTC) -> VALACYCLOVIR
DPP4 (TdgClinicalTrial) -> ALS 2-0426
